Organism: Caenorhabditis elegans
Source: WormEnrichr library GO Biological Process 2018
Set type: genes annotated to a Gene Ontology biological process

Genes (18):
mek-1, pgp-7, vhp-1, age-1, mtl-2, pgp-5, kgb-1, mtl-1, hcf-1, hmt-1, cdr-2, cdr-3, ttm-1, pgp-4, cdr-4, cdr-1, natc-1, pgp-3

Set: response to cadmium ion (GO:0046686)
